Gene list: PMC8223752-Table 4.xlsx-Down-reg-gene
Species: Homo sapiens
Database: Enrichr library Rummagene signatures
Study: PMC8223752
Set type: gene sets mined from supplementary tables of open-access papers
Resource: https://rummagene.com/

Labelled down (40):
- ESYT1 (extended synaptotagmin 1)
- WNK1 (WNK lysine deficient protein kinase 1)
- LRRN3 (leucine rich repeat neuronal 3)
- UBA52 (ubiquitin A-52 residue ribosomal protein fusion product 1)
- ZBTB4 (zinc finger and BTB domain containing 4)
- PPDPF (pancreatic progenitor cell differentiation and proliferation factor)
- EEIG1 (estrogen-induced osteoclastogenesis regulator 1)
- TUBB2A (tubulin beta 2A class IIa)
- MAP2K3 (mitogen-activated protein kinase kinase 3)
- S1PR1 (sphingosine-1-phosphate receptor 1)
- TRIM58 (tripartite motif containing 58)
- IL2RB (interleukin 2 receptor subunit beta)
- PVRIG (PVR related immunoglobulin domain containing)
- BCL11B (BCL11 transcription factor B)
- PDZK1IP1 (PDZK1 interacting protein 1)
- HNRNPL (heterogeneous nuclear ribonucleoprotein L)
- NOG (noggin)
- POU2AF1 (POU class 2 homeobox associating factor 1)
- ASCC2 (activating signal cointegrator 1 complex subunit 2)
- JAK1 (Janus kinase 1)
- UCP2 (uncoupling protein 2)
- SRRM1 (serine and arginine repetitive matrix 1)
- SMARCC2 (SWI/SNF related BAF chromatin remodeling complex subunit C2)
- ETS1 (ETS proto-oncogene 1, transcription factor)
- PABPC4 (poly(A) binding protein cytoplasmic 4)
- ABLIM1 (actin binding LIM protein 1)
- SMAP2 (small ArfGAP2)
- PRF1 (perforin 1)
- FCMR (Fc mu receptor)
- PRAG1 (PEAK1 related, kinase-activating pseudokinase 1)
- CD247 (CD247 molecule)
- GLG1 (golgi glycoprotein 1)
- FAXDC2 (fatty acid hydroxylase domain containing 2)
- IL7R (interleukin 7 receptor)
- CCL5 (C-C motif chemokine ligand 5)
- CD8A (CD8 subunit alpha)
- ATP6V0C (ATPase H+ transporting V0 subunit c)
- BACH2 (BACH transcriptional regulator 2)
- LBH (LBH regulator of Wnt signaling pathway)
- RNF10 (ring finger protein 10)
